Organism: Mus musculus
Source: MSigDB 2026.2.Mm, Mammalian Phenotype Ontology

Members (65):
- Aff3 (AF4/FMR2 family, member 3)
- Akt3 (Akt serine/threonine kinase 3)
- Ank2 (ankyrin 2, brain)
- Ap4e1 (adaptor-related protein complex AP-4, epsilon 1)
- App (amyloid beta precursor protein)
- Arhgap5 (Rho GTPase activating protein 5)
- Arid1b (AT-rich interaction domain 1B)
- Bola2 (bolA family member 2)
- Cdk5r1 (cyclin dependent kinase 5, regulatory subunit 1)
- Clip2 (CAP-GLY domain containing linker protein 2)
- Ctnnb1 (catenin beta 1)
- Cul3 (cullin 3)
- Doc2a (double C2, alpha)
- Draxin (dorsal inhibitory axon guidance protein)
- Eif4h (eukaryotic translation initiation factor 4H)
- Emx2 (empty spiracles homeobox 2)
- Foxg1 (forkhead box G1)
- Fyn (Fyn proto-oncogene, Src family tyrosine kinase)
- Fzd3 (frizzled class receptor 3)
- Gdpd3 (glycerophosphodiester phosphodiesterase domain containing 3)
- Gfap (glial fibrillary acidic protein)
- Hfe (homeostatic iron regulator)
- Iqsec2 (IQ motif and Sec7 domain 2)
- Kcnq2 (potassium voltage-gated channel, subfamily Q, member 2)
- Kif3b (kinesin family member 3B)
- Kptn (kaptin)
- Map1b (microtubule-associated protein 1B)
- Map3k12 (mitogen-activated protein kinase kinase kinase 12)
- Mast1 (microtubule associated serine/threonine kinase 1)
- Maz (MYC-associated zinc finger protein (purine-binding transcription factor))
- Mvp (major vault protein)
- Mycbp2 (MYC binding protein 2, E3 ubiquitin protein ligase)
- Myt1l (myelin transcription factor 1-like)
- Nipbl (NIPBL cohesin loading factor)
- Npc1 (NPC intracellular cholesterol transporter 1)
- Nr2f1 (nuclear receptor subfamily 2, group F, member 1)
- Pdzd8 (PDZ domain containing 8)
- Pfdn1 (prefoldin 1)
- Plaa (phospholipase A2, activating protein)
- Ppm1l (protein phosphatase 1 (formerly 2C)-like)
- Ppp4c (protein phosphatase 4, catalytic subunit)
- Pycr2 (pyrroline-5-carboxylate reductase family, member 2)
- Qprt (quinolinate phosphoribosyltransferase)
- Robo1 (roundabout guidance receptor 1)
- Rpgrip1l (Rpgrip1-like)
- Shtn1 (shootin 1)
- Slc12a6 (solute carrier family 12, member 6)
- Slc1a4 (solute carrier family 1 (glutamate/neutral amino acid transporter), member 4)
- Slc33a1 (solute carrier family 33 (acetyl-CoA transporter), member 1)
- Slx1b (structure-specific endonuclease subunit SLX1B)
- Sox2 (SRY (sex determining region Y)-box 2)
- Spn (sialophorin)
- Spock3 (sparc/osteonectin, cwcv and kazal-like domains proteoglycan 3)
- Suz12 (SUZ12 polycomb repressive complex 2 subunit)
- Svbp (small vasohibin binding protein)
- Taok2 (TAO kinase 2)
- Thoc2 (THO complex 2)
- Trappc9 (trafficking protein particle complex 9)
- Trim67 (tripartite motif-containing 67)
- Trim9 (tripartite motif-containing 9)
- Ulk4 (unc-51-like kinase 4)
- Usp14 (ubiquitin specific peptidase 14)
- Wasf1 (WASP family, member 1)
- Zdhhc9 (zinc finger, DHHC domain containing 9)
- Zic2 (zinc finger protein of the cerebellum 2)

Gene set: MP_ABNORMAL_CORPUS_CALLOSUM_SIZE
deviation from the average range of corpus callosum size compared to normal
Exact source: MP:0020573
